# mitochondrial ATP synthesis coupled electron transport (GO:0042775)

Organism: Danio rerio
Source: FishEnrichr library GO Biological Process 2018
Set type: genes annotated to a Gene Ontology biological process

Genes (34):
coq7 cox4i1 cox4i1l cox4i2 cox5aa cox5ab cox5b2 cox5ba cox5bb cox6a1 cox6a2 cox7c cyc1 ndufa10 ndufa7 ndufaf1 ndufs6 ndufs8a ndufs8b ndufv1 ndufv2 pmpcb prkn sdha sdhaf2
sdhc sdhda sdhdb uqcc3 uqcrb uqcrc1 uqcrfs1 uqcrh uqcrq
